# BL-41

Organism: Homo sapiens
Source: Harmonizome dataset COSMIC Cell Line Gene CNV Profiles
Set type: cell line
Association: gene-cell line associations by copy number variation of gene across cell lines
Measurement: copy number variation by microarray

Human Burkitt lymphoma cell line; established from the tumor tissue of an 8-year-old Caucasian boy with Burkitt lymphoma. (BRENDA Tissue and Enzyme Source Ontology, BTO_0003854)

High copy number (37):
HJV, TXNIP, PIAS3, RBM8A, GNRHR2, NUDT17, PDZK1, LIX1L, CD160, PEX11B, ANKRD35, ITGA10, RNF115, POLR3C, ANKRD34A, GPHRA, POLR3GL, LOC728989, HYDIN2, NBPF12, NBPF10, USP22, LINC02693, LINC01563, TMEM11,
KCNJ12, DHRS7B, MAP2K3, CCDC144NL, CCDC144CP, CDRT15L2, LGALS9B, KRT16P3, SPECC1, ULK2, AKAP10, LOC100287072
